# transketolase or transaldolase activity

Organism: Drosophila melanogaster
Source: Gene Ontology annotations
Aspect: molecular function
Evidence codes: IEA electronic annotation

Catalysis of the transfer of an aldehyde or ketonic group from one compound (donor) to another (acceptor).

Genes annotated directly (2):
- CG5103 (uncharacterized protein): enables, IEA
- CG8036 (uncharacterized protein): enables, IEA

Further genes annotated to more specific terms (1):
Taldo

Identifier: GO:0016744
Synonyms: transferase activity, transferring aldehyde or ketonic groups
Parent terms: is a transferase activity
Child terms with annotated genes: transaldolase activity (1); transketolase activity (1)
